Set: MP:0009763 increased sensitivity to induced morbidity/mortality
Species: Mus musculus
Database: Enrichr library MGI Mammalian Phenotype 2017
Set type: genes associated with a phenotype

Genes (171):
Ace2, Tnfaip3, Penk, Hspa1b, Gdf15, Irf8, Prkn, Mertk, Lcn2, Trpm7, Cnr1, Sod3, Kl, Cth, Ltb, Stk38, Ryr2, Tgm2, Ncf1, Enpp1, Kit, Esr2, Nrp2, Kcnj8, Adora2b,
Nfe2, Raf1, Pex7, Edn2, Map2k3, Hmox2, Tnxb, Gstz1, Cd44, Gzmb, Ly75, Vtcn1, Slpi, Cpb2, Cx3cr1, Stip1, Aqp3, Nr1h4, Pik3cg, Dhx58, Adgrv1, Tnf, Nfkb2, Cfp, Sgcd,
Timp3, Asgr1, Pros1, Mir126a, Abcc4, Clcn3, Adh7, Timp1, Aifm1, Ppara, Enpp3, Wif1, Itgb1bp2, Trafd1, F9, Slc19a2, Aldob, Lta, Rgn, Map3k1, Ywhaq, Cacna1a, Eif2ak2, Lgals3, Cerk,
Rac2, Nr1h2, Atp2a2, Parp1, Eif2ak4, Fads2, Kcnk2, Mpo, G6pc3, C4a, Ifngr1, Cpa3, Gpx3, Selenop, Nr1h3, Lama4, Cav1, Mylk3, Mx1, Arx, Angptl4, Timp4, Abca2, Gucy1a1, C3,
Pdcd1lg2, Otc, F13a1, Acadvl, REG1A, Pzp2, Bcl3, Mgmt, Slc22a4, Kcnip1, Serpina10, Postn, Proz, Dusp1, Foxp3, C5ar1, Tnfsf10, Fkbpl, Pon3, Txnip, Klf15, Mlxipl, Plg, Ppargc1a, Rb1,
Aldh2, Cd3e, Kcnj11, F8, Cdkn1a, Cr2, Tirap, Tlr2, Rhcg, Asgr2, Scn5a, Lasp1, Adipoq, Apod, Notch3, Fah, Agtr2, Il6, Amacr, Thbd, Abcc10, Mir145a, Adam17, Fabp3, Cd19,
ADH1A, Vim, Cd226, Hspa4l, Hspb8, Cd36, Bdkrb2, Stat3, Marco, Foxe3, Rraga, Atg3, Smarcal1, Serpine1, Vcl, Tnfrsf1a, Spp1, Il10, Lepr, Mug1, Fas
